# Overgrowth of external genitalia

Organism: Homo sapiens
Source: DisGeNET, all sources
Class: Finding

Score 0.1 to 0.3 (6):
- CDKN1C (cyclin dependent kinase inhibitor 1C)
- IGF2 (insulin like growth factor 2)
- KCNQ1 (potassium voltage-gated channel subfamily Q member 1)
- KCNQ1OT1 (KCNQ1 opposite strand/antisense transcript 1)
- H19 (H19 imprinted maternally expressed transcript)
- H19-ICR

UMLS: C1851722
